NKX6-3 (Homo sapiens): relations recorded in MSigDB transcription factor motif sets

NKX6-3 has its expression controlled by ESR1; ESRRA; LEF1; PITX2.